neurodevelopmental disorder with growth retardation, dysmorphic facies, and corpus callosum abnormalities
Homo sapiens, GenCC gene-disease validity submissions

Identifier: MONDO:0859312

Genes (1):
- FRA10AC1 (FRA10A associated CGG repeat 1): moderate (autosomal recessive, Ambry Genetics); strong (autosomal recessive, G2P) PMID:34694367 PMID:35821753; strong (autosomal recessive, PanelApp Australia) PMID:15203205 PMID:34694367
